# pkib

Organism: Homo sapiens
Source: Harmonizome dataset GeneRIF Biological Term Annotations
Set type: biological term
Association: gene-biological term associations from literature-supported statements describing functions of genes
Measurement: association by literature curation

protein kinase (cAMP-dependent, catalytic) inhibitor beta. This gene encodes a member of the cAMP-dependent protein kinase inhibitor family. The encoded protein may play a role in the protein kinase A (PKA) pathway by interacting with the catalytic subunit of PKA, and overexpression of this gene may play a role in prostate cancer. Alternatively spliced transcript variants encoding multiple isoforms have been observed for this gene. [provided by RefSeq, Jul 2012] (NCBI Entrez Gene Database, 5570)

Genes (6):
AKT1, PRKACB, PKIB, PRKACG, PRKACA, JUN
